Organism: Xenopus laevis
Source: Alliance of Genome Resources disease annotations
Evidence codes: IEA electronic annotation

Associated genes (2):
- smad2.S (SMAD family member 2 S homeolog): implicated via orthology, IEA based on SMAD2 (Hsa)
- smad2.L (SMAD family member 2 L homeolog): implicated via orthology, IEA based on SMAD2 (Hsa)

Disease: Loeys-Dietz syndrome 6
A Loeys-Dietz syndrome characterized by aortic/arterial aneurysm and dissection in association with connective tissue findings that has material basis in heterozygous mutation in the SMAD2 gene (601366) on chromosome 18q21.
Identifier: DOID:0060964
Synonyms: LDS6
Parent terms: is a Loeys-Dietz syndrome
